Organism: Caenorhabditis elegans
Source: Alliance of Genome Resources disease annotations
Evidence codes: IEA electronic annotation

Associated genes (1):
- irk-3 (IRK_C domain-containing protein;Inward rectifier potassium channel C-terminal domain-containing protein): implicated via orthology, IEA based on KCNJ1 (Hsa), Kcnj1 (Mmu)

Disease: Bartter disease type 2
A Bartter disease that has material basis in homozygous or compound heterozygous mutation in the potassium channel ROMK gene (KCNJ1) on chromosome 11q24.
Identifier: DOID:0110143
Synonyms: BARTS2; Bartter syndrome type 2; Bartter syndrome type 2 antenatal; Hyperprostaglandin E syndrome 2; HYPOKALEMIC ALKALOSIS WITH HYPERCALCIURIA 2, ANTENATAL; KCNJ1-RELATED CONDITION
Parent terms: is a Bartter disease
